Curated Gene Ontology annotations of one organism
Evidence codes: EXP inferred from experiment; IDA direct assay; IMP mutant phenotype; ISS sequence or structural similarity

protein-glutamine gamma-glutamyltransferase activity (molecular function, GO:0003810)
- gpe1 (Glycoprotein elicitor): enables, IMP PMID:12485989

toxin transmembrane transporter activity (molecular function, GO:0019534)
- PDR1 (ABC transporter domain-containing protein): enables, IDA PMID:16273370

extracellular region (cellular component, GO:0005576)
- Avh240 (RxLR effector protein Avh240): located in, ISS
- PSR1 (RxLR effector protein PSR1): located in, EXP PMID:25902521
- Avh23 (RxLR effector protein Avh23): located in, EXP PMID:28318979
- Avh238 (RxLR effector protein Avh238): located in, EXP PMID:28134441
- Avh52 (RxLR effector protein Avh52): located in, EXP PMID:30346270
- CRN108 (Crinkler effector protein 108): located in, EXP PMID:26714171
- Avh5 (RxLR effector protein Avh5): located in, EXP PMID:20655469
- Avh262 (RxLR effector protein Avh262): located in, EXP PMID:27256489
- GIP1 (Glucanase inhibitor protein 1): located in, EXP PMID:12084830
- Avh241 (RxLR effector protein Avh241): located in, EXP PMID:22816601

host cell (cellular component, GO:0043657)
- Avh5: located in, EXP PMID:20655469

host cell cytoplasm (cellular component, GO:0030430)
- Avh23: located in, EXP PMID:28318979
- Avh238: located in, EXP PMID:28134441

host cell endoplasmic reticulum (cellular component, GO:0044165)
- Avh262: located in, EXP PMID:27256489

host cell nucleus (cellular component, GO:0042025)
- PSR1: located in, EXP PMID:25902521
- Avh23: located in, EXP PMID:28318979
- Avh238: located in, EXP PMID:28134441
- Avh52: located in, EXP PMID:30346270
- CRN108: located in, EXP PMID:26714171

host cell plasma membrane (cellular component, GO:0020002)
- Avh240: located in, ISS
- Avh241: located in, EXP PMID:22816601

Organism: Phytophthora sojae
